# pyrimidine-containing compound metabolic process

Organism: Saccharomyces cerevisiae S288C
Source: Gene Ontology annotations
Aspect: biological process
Evidence codes: IEA electronic annotation; IMP mutant phenotype

The chemical reactions and pathways involving a pyrimidine-containing compound, i.e. any compound that contains pyrimidine or a formal derivative thereof.

Genes annotated directly (2):
- CDD1 (cytidine deaminase): involved in, IEA
- CFF1 (Cff1p): acts upstream of or within, IMP PMID:36598488

Further genes annotated to more specific terms (39):
- CDC21 (thymidylate synthase)
- CDC8 (bifunctional thymidylate/uridylate kinase)
- CPA1 (carbamoyl-phosphate synthase (glutamine-hydrolyzing) CPA1)
- CPA2 (carbamoyl-phosphate synthase (glutamine-hydrolyzing) CPA2)
- DAS2 (putative uridine kinase DAS2)
- DCD1 (deoxycytidine monophosphate deaminase)
- DUT1 (bifunctional dITP/dUTP diphosphatase)
- FCY1 (cytosine deaminase)
- FUR1 (uracil phosphoribosyltransferase)
- PET18 (Pet18p)
- PHM8 (bifunctional nucleotidase/lysophosphatidic acid phosphatase)
- PHO3 (acid phosphatase PHO3)
- SDT1 (nucleotidase)
- SNZ2 (pyridoxine biosynthesis protein SNZ2)
- SNZ3 (pyridoxine biosynthesis protein SNZ3)
- THI11 (4-amino-5-hydroxymethyl-2-methylpyrimidine phosphate synthase)
- THI12 (4-amino-5-hydroxymethyl-2-methylpyrimidine phosphate synthase)
- THI13 (4-amino-5-hydroxymethyl-2-methylpyrimidine phosphate synthase)
- THI20 (trifunctional hydroxymethylpyrimidine kinase/phosphomethylpyrimidine kinase/thiaminase)
- THI21 (bifunctional hydroxymethylpyrimidine kinase/phosphomethylpyrimidine kinase)
- THI22 (putative phosphomethylpyrimidine kinase)
- THI4 (thiamine thiazole synthase)
- THI5 (4-amino-5-hydroxymethyl-2-methylpyrimidine phosphate synthase)
- THI6 (bifunctional hydroxyethylthiazole kinase/thiamine-phosphate diphosphorylase)
- THI80 (thiamine diphosphokinase)
- URA1 (dihydroorotate dehydrogenase)
- URA10 (orotate phosphoribosyltransferase URA10)
- URA2 (bifunctional carbamoylphosphate synthetase/aspartate transcarbamylase)
- URA3 (orotidine-5'-phosphate decarboxylase)
- URA4 (dihydroorotase)
- URA5 (orotate phosphoribosyltransferase URA5)
- URA6 (bifunctional uridylate/adenylate kinase)
- URA7 (CTP synthase URA7)
- URA8 (CTP synthase URA8)
- URC2 (Urc2p)
- URH1 (trifunctional uridine nucleosidase/nicotinamide riboside hydrolase/nicotinic acid riboside hydrolase)
- URK1 (uridine kinase URK1)
- YND1 (apyrase)
- YNK1 (nucleoside diphosphate kinase)

Identifier: GO:0072527
Synonyms: pyrimidine and derivative metabolic process; pyrimidine-containing compound metabolism
Parent terms: is a metabolic process
Child terms with annotated genes: pyrimidine nucleobase metabolic process (18); pyrimidine nucleoside metabolic process (7); pyrimidine nucleotide metabolic process (23); thiamine-containing compound metabolic process (14); pyrimidine-containing compound biosynthetic process (35); pyrimidine-containing compound catabolic process (6)
